Organism: Mus musculus
Source: miEAA, NPInter mature

microRNAs (5):
- mmu-miR-141-3p
- mmu-miR-1902
- mmu-miR-466l-3p
- mmu-miR-501-3p
- mmu-miR-684

microRNA set: St3gal5
